mitotic recombination: abnormal
Saccharomyces cerevisiae S288C, Saccharomyces Genome Database phenotype annotations

Measures of the rate of recombination or total recombination observed during the mitotic cell cycle.

Genes whose perturbation gives this phenotype (1):
- DPB11 (protein kinase activating protein DPB11): conditional, classical genetics, permissive temperature (30°C), heteroallelic recombination rates are elevated (4.9 fold), while direct-repeat recombination is redu PMID:21130053; conditional, classical genetics, permissive temperature (30°C), heteroallelic recombination rates are elevated (2.3 fold), while direct-repeat recombination is redu PMID:21130053
